Set: DG(20:4(8Z,11Z,14Z,17Z)/18:3(9Z,12Z,15Z)/0:0)
Species: Homo sapiens
Database: Harmonizome dataset HMDB Metabolites of Enzymes
Link: http://www.hmdb.ca/metabolites/HMDB07540
Set type: metabolite
Association: protein-metabolite associations by manual literature curation
Measurement: association by literature curation

Genes (120):
LIPC, PLCD4, PITPNM1, MOGAT2, KSR2, PLCH2, PLCE1, PRKCH, SGMS1, PNLIPRP2, ARAF, PNPLA3, PLPP1, AWAT2, RASGRP1, ARHGAP29, TRPC6, UNC13B, PLCG1, LIPE, CEL, ARHGEF28, SNTG1, PNLIPRP1, CHN1,
PRKCA, RASGRP3, ROCK1, MYO9A, PLCG2, VAV3, CDS2, PLCB3, PRKCZ, LIPF, VAV1, PRKCD, PRKD1, ROCK2, DGKA, PRKD3, PLCB2, CDC42BPG, TNS2, DEF8, MYO9B, DGKG, RASSF1, LPL, TRPC3,
PLEKHM1, GMIP, DGAT2, UNC13A, AGK, PLCD1, SGMS2, ARHGAP45, RAPGEF2, DGKD, TRPC7, CIT, CDS1, PGS1, PLEKHM3, DGAT2L6, RASGRP4, PNPLA2, PNLIP, PNPLA4, RAF1, PRKCB, PDZD8, ARHGEF2, DGKH,
PRKD2, GAL3ST1, CDC42BPB, PLCH1, AKAP13, DGKI, PLCB4, BRAF, DGKK, STAC2, DGKE, STAC3, RACGAP1, MOGAT1, STAC, CHPT1, MOGAT3, DAGLB, DGAT1, PCYT1A, PRKCG, PNLIPRP3, VAV2, CDC42BPA, PLCD3,
CHN2, RASSF5, PLCB1, KSR1, PLCZ1, PRKCQ, DAGLA, UNC13C, PRKCI, CDIPT, LIPG, PLEKHM1P1, DGKZ, PLPP2, RASGRP2, PLPP3, DGKQ, AWAT1, PRKCE, DGKB
